Neuron, Myenteric plexus
Mus musculus, CellMarker 2.0

Cell Ontology: CL:0000540
Papers: Diversification of molecularly defined myenteric neuron classes revealed by single-cell RNA sequencing. Nature neuroscience 2020 (PMID 33288908)
Tissue: Myenteric plexus
Condition: normal

Marker genes (2):
- Elavl4 (ELAV like RNA binding protein 4): experiment (PMID 33288908)
- Elavl3 (ELAV like RNA binding protein 3): experiment (PMID 33288908)
